GO term: cation binding
Species: Nakaseomyces glabratus CBS 138
Database: Gene Ontology annotations
Description: Binding to a cation, a charged atom or group of atoms with a net positive charge.
Identifier: GO:0043169
Parent terms: is a ion binding
Child terms with annotated genes: AMP binding (4); thiamine binding (1); thiamine pyrophosphate binding (7); metal ion binding (277); proton binding (1)
Aspect: molecular function
Evidence codes: IEA electronic annotation

Genes annotated directly: enables, IEA (5):
CAGL0C04499g, CAGL0I05038g, CAGL0J09834g, CAGL0M03377g, CAGL0A04301g

Further genes annotated to more specific terms (284):
HAP1B, CAGL0K08954g, CAGL0B03597g, SCS7, CAGL0L08294g, NTH2, SUR2, CAGL0J03388g, CAGL0M06919g, HAA1, CAGL0L03674g, PDR1, ADH1, IDH2, CAGL0I01298g, ENO1, CAGL0D06160g, PEX12, IDH1, CAGL0K12804g, CAGL0I07535g, YFH1, NUC1, CAGL0H03663g, CAGL0E05104g,
ADH2, CAGL0G07733g, CAGL0M03025g, CAGL0E04356g, CAGL0F07491g, ZCF15, MDE1, CAGL0A00187g, CAGL0K03421g, CAGL0K05533g, CAGL0L04004g, FRS1, CAGL0A00583g, CAGL0J04356g, GLO1, ADH6, UPC2A, CAGL0L00649g, CAGL0M02651g, CAGL0F05599g, CAGL0D03850g, CAGL0M02981g, CAGL0L10186g, UPC2B, IDP1,
HIS4, CAGL0J07980g, CAGL0K02013g, CAGL0A02948g, STB5, CAGL0J01353g, CAGL0G04059g, CAGL0B00924g, CAGL0F07315g, CAGL0M00594g, VPS27, CAGL0K11902g, CAGL0H09944g, CAGL0K10846g, CAGL0M05907g, CCC2, CAGL0I05258g, CAGL0C01353g, TOG1, CAGL0F01133g, CAGL0F02233g, CAGL0D01452g, CAGL0D00858g, RGT1, CEP3,
COX2, CAGL0K02541g, CAGL0H00242g, CAGL0K08932g, NTH1, AMT1, CTH2, ZCF11, CAGL0G01430g, CAGL0F09053g, APE1, HEM2, CAGL0M07590g, CAGL0H10186g, CAGL0C04697g, THI6, CAGL0G08228g, CAGL0G06072g, CAGL0G03553g, CAGL0L09691g, CAGL0J07062g, CAGL0F03025g, CAGL0F08261g, LEU2, MT-I,
CAGL0F06743g, CAGL0G08085g, CAGL0J02816g, CAGL0L04400g, CAGL0A01848g, MT-II, CAGL0K11022g, CAGL0M01452g, CAGL0K02563g, CAGL0L04576g, INP53, CAGL0F02607g, CAGL0H09350g, IDP2, SOD1, CAGL0K02343g, ERG3, CAGL0E06138g, CAGL0J03300g, CAGL0F01771g, ERG5, CAGL0M00528g, CAGL0I09350g, CAGL0K01947g, NFU1,
GLN3, CAGL0I05456g, CAGL0J07898g, CAGL0K03465g, CAGL0F04609g, CAGL0D00462g, CAGL0H03509g, CAGL0G10131g, CAGL0D03344g, CAGL0J07150g, CAGL0F04565g, CAGL0K05027g, CAGL0L00715g, UBP8, CAGL0G09757g, UTR4, CAGL0G01694g, CAGL0J05962g, CAGL0E04576g, CAGL0J08679g, CAGL0J08481g, CAGL0E06226g, SUT2, SEF1, PRS2,
CAGL0L03377g, CAGL0D00242g, CAGL0K06985g, HAL9, LYS12, CAGL0L07260g, CAGL0J02486g, ADA2, CAGL0J04048g, CAGL0L09174g, CAGL0M12298g, CAGL0K04543g, CAGL0L01947g, CAGL0J08030g, PEX10, CAGL0K12738g, ARO10, CAGL0H09416g, MAS1, CAGL0L03157g, RBX1, THI3, CAGL0C05555g, CAGL0J02244g, PAN1,
CAGL0L04290g, CAGL0D00198g, CAGL0D04312g, PDC5, CAGL0H05885g, CAGL0M14047g, CAGL0M11440g, CAGL0H06457g, CAGL0D03168g, FBA1, CAGL0K10384g, CNB1, CAGL0L04268g, CAGL0L09185g, CAGL0D04686g, IPP1, CAGL0M02365g, REH1, CAGL0G05852g, FET3, PDC1, PRS5, PEX2, CAGL0F02783g, FCY1,
CAGL0K00319g, CAGL0K11528g, CAGL0D02354g, CAGL0G06270g, CAGL0I00902g, CAGL0H05753g, CAGL0J00671g, CAGL0J00341g, CAGL0J00209g, CAGL0H02233g, PYK1, CAGL0H04213g, CAGL0D02904g, CAGL0J01023g, CAGL0J08932g, CAGL0F00561g, CAGL0I04576g, SUT1, CAGL0J09592g, ERG11, CAGL0D00550g, CAGL0L11330g, ERG25, CAGL0F07095g, CAGL0L08360g,
CAGL0M11220g, GLT1, GAT1, CAGL0E04510g, CAGL0G10065g, CAGL0C00495g, CAGL0A03432g, CAGL0I07117g, CAGL0H07315g, CAGL0M07359g, CAGL0G08844g, CAGL0H01683g, FMNAT, MET6, CAGL0H00396g, MT-IIB, CAGL0B02717g, CAGL0H08415g, CAGL0H08085g, CAGL0J09460g, ZPR1, HAP1A, CAGL0L03069g, CAGL0L06776g, CAGL0F03157g,
CAGL0A00935g, CAGL0K07766g, NCE103, ARG81, CAGL0M03245g, CAGL0H02651g, CAGL0D05632g, CAGL0G04389g, CAGL0I00528g, CAGL0L09581g, CAGL0F02519g, CAGL0L05874g, PMA1, CAGL0H01507g, CAGL0H04477g, CAGL0A01177g, CAGL0M03949g, CAGL0D01078g, KGD1, CAGL0E05610g, CAGL0K01441g, WAR1, CAGL0L11814g, PGM1, CAGL0G09911g,
CAGL0D02486g, CAGL0L01111g, CAGL0M03267g, CAGL0A02387g, LYS7, HIS1, CAGL0E05434g, CAGL0D03608g, CAGL0M10615g
